isocitrate lyase activity
Nakaseomyces glabratus CBS 138, Gene Ontology annotations

Catalysis of the reaction: isocitrate = glyoxylate + succinate.

Identifier: GO:0004451
Parent terms: is a oxo-acid-lyase activity
Aspect: molecular function
Evidence codes: IEA electronic annotation

Genes annotated directly (1):
- CAGL0L09273g: enables, IEA
